# PMC4822031-ncomms11212-s2.xlsx-DDR components-Symbol DDR1

Organism: Homo sapiens
Source: Enrichr library Rummagene kinases
Set type: gene sets mined from supplementary tables of open-access papers
Resource: https://rummagene.com/

Genes (23):
- AATF (apoptosis antagonizing transcription factor)
- BCLAF1 (BCL2 associated transcription factor 1)
- CCAR2 (cell cycle and apoptosis regulator 2)
- CDC5L (cell division cycle 5 like)
- DCLRE1C (DNA cross-link repair 1C)
- DDX39B (DExD-box helicase 39B)
- DDX5 (DEAD-box helicase 5)
- MDC1 (mediator of DNA damage checkpoint 1)
- NONO (non-POU domain containing octamer binding)
- NPM1 (nucleophosmin 1)
- PRKDC (protein kinase, DNA-activated, catalytic subunit)
- RBM14 (RNA binding motif protein 14)
- RBM14-RBM4 (RBM14-RBM4 readthrough)
- RBM38 (RNA binding motif protein 38)
- RIF1 (replication timing regulatory factor 1)
- RPS3 (ribosomal protein S3)
- SFPQ (splicing factor proline and glutamine rich)
- SNW1 (SNW domain containing 1)
- SUMO1 (small ubiquitin like modifier 1)
- USP10 (ubiquitin specific peptidase 10)
- XRCC5 (X-ray repair cross complementing 5)
- XRCC6 (X-ray repair cross complementing 6)
- ZNF385A (zinc finger protein 385A)

Study: PMC4822031
